ZNF667 (zinc finger protein 667)
Homo sapiens, GTRD 20.06

Method: at least one ChIP-seq meta-cluster of the factor in the promoter, -1000 to +100 bp from the transcription start site

Bound genes (158):
AC008115.3, AC008572.1, AD000671.3, ADAP2, AL353150.1, AP3B2, AP3S2, AURKAIP1, BMS1, BPGM, BRF2, BRIX1, C10orf88, C11orf52, C17orf75, C19orf12, CACYBP, CCAR2, CCDC24, CCNC, CDC42SE1, CDK5RAP1, CNBD2, COX16, DHX33,
DMAP1, DMKN, DNASE1L1, DRG2, DSCC1, DSTYK, EFCAB7, EME2, ENDOG, ENPP3, ENSG00000215154, ENSG00000230021, ENSG00000235408, ENSG00000245750, ENSG00000246263, ENSG00000250299, ENSG00000255508, ENSG00000259215, ENSG00000259522, ENSG00000262099, ENSG00000263963, ENSG00000267475, ENSG00000271040, ENSG00000274430, ENSG00000276784,
EWSAT1, EYA3, FRA10AC1, GABPB2, GFM2, GIN1, GOLGA3, GPBP1L1, GPHA2, GTF2H4, IBTK, IFT56, INTS14, INTS5, IPO4, ITGB3BP, JPX, KCTD10, LIN37, LOC127814295, LRRC49, LSG1, MAN2C1, MAP2K1, MBTPS2,
MED23, METTL15, MIR525, MKS1, MRPL44, MRPS34, MTCO3P12, MTND5P11, MTOR, MTR, MYH14, NBPF1, NDUFAF1, NDUFS7, NME1, NME1-NME2, NOP16, NSA2, NUDT19, NUF2, PCYT1A, PHIP, PHYH, POLR3B, PPIP5K2,
PPM1K, PRC1, PSMB6, PSMD3, PSTK, RAD1, RBBP5, RGS5, RNVU1-27, RPL37, RPL4, RRM2B, SCAND1, SERP1, SF3A3, SLC24A1, SMARCD2, SMG5, SMG7, SMG7-AS1, SMG8, STUM, SYNRG, TAFAZZIN, TAOK1,
TARS2, TBC1D19, TEFM, THAP10, TIPIN, TMA16, TMEM130, TMEM242, TMEM69, TMEM79, TP53BP2, TSLIG3B, TUT1, UBE3B, UTP3, VARS2, VTI1A, VTRNA1-2, WARS1, WDR11, WDR11-DT, WDR24, WDR36, ZBTB35, ZDHHC6,
ZNF205, ZNF213-AS1, ZNF227, ZNF302, ZNF461, ZNF579, ZNF609, ZWILCH
